# ZNF629 (zinc finger protein 629)

Organism: Homo sapiens
Source: ChEA3 tissue library, urinary
Content: genes co-expressed with the factor in samples of this tissue

Co-expressed genes (300):
ZKSCAN2, MAZ, ULK4P3, KCNJ4, NEURL4, ELOA, WDR24, IQCC, BMS1, GFER, GFOD3P, RPL13AP7, EDC4, MRPS2, RP11-27I1.4, PARG, BRD3OS, GAPDHS, KDM4D, CASP8AP2, NOL12, RP1-152L7.5, HSPA14, BEND3P3, CTD-2116N17.1,
ALX3, RIOX1, L3MBTL2, ENHO, C3orf80, METTL17, SPECC1L, ZCCHC18, E2F4, ZNF205, RP11-104G3.2, CHRFAM7A, OBI1, STRIP1, RP11-392E22.9, LA16C-60H5.7, KDM8, SKOR1, PRMT5, MRPS31P4, ANKRD18EP, ALG10, ZNF57, CDIPTOSP, ULK4P2,
RP11-213G2.1, ZNF322, SELENON, AC055876.1, FAM86EP, FAM187A, FAM86HP, BEND3, RFPL3S, RP11-10K17.3, ZBTB45, CENPBD1P, CCL27, RP11-1277A3.2, LL22NC03-80A10.6, THTPA, RAB40AL, FOXD3, ZNF174, ZNF512, PRPF31, MBLAC1, TSSK2, AGAP10P, FAM86KP,
C16orf46, FAM86FP, AC213203.1, MANEAL, GLUD1P3, C20orf204, IGLL3P, CCNQ, ADAM21, TEX21P, RP11-15H20.8, ULK4P1, WASHC2FP, ZNRF2P2, RP11-403F21.4, TBC1D26, FKBP4, RP11-723O4.3, RP11-123K3.4, UCHL3, BTNL10P, BMS1P7, HAUS5, CROCCP2, RP11-795F19.5,
ZNF705EP, GPS2, MBL1P, AGAP14P, RP11-96L14.7, RP11-145E5.5, HMGN2P36, SMURF2P1, CYP4F25P, RP11-343C2.9, RP11-119F19.4, TDH, RP11-193F5.4, EEF2KMT, RP11-475I24.9, GS1-259H13.13, SMIM10L2B, POMT1, SERGEF, BMS1P21, AP002884.2, FAM90A1, UNC119B, RPSAP41, FAM90A2P,
RP11-12A20.13, RP11-345F18.1, ZNF839, FAM187B2P, POLR1E, OR6E1P, SUGT1P1, SLC30A5, ANO5, CR848007.2, SUV39H1, XX-FW81066F1.2, RP11-23J9.6, TOMM40, SYNJ2BP-COX16, RP5-937E21.8, EEF1DP2, DCST1, CDK2, DCP1A, MIPEPP3, RP11-266K4.1, RP11-77K12.5, H3P4, RP11-727A23.1,
DEFB109D, LA16C-306E5.2, CTD-2285G11.1, KRTAP5-2, RP11-574K11.31, MDC1, RP11-508N22.9, PGBD4P3, RP4-614O4.11, TSTD3P, RP11-262H14.11, BRMS1L, RP11-551L14.8, PFN1P3, MISFA, HMGN2P15, RP11-407P15.1, RP11-392E22.5, SRP54-AS1, CTD-2313N18.7, RP11-23J9.7, IDSP1, MRPL36, SPTLC1P1, RP11-763B22.3,
TUBGCP3, RCN1P2, ESRRAP2, AC016582.2, RP11-505K9.4, LGALS9DP, SIGLEC22P, RPS10P2, RP11-369J21.13, NOS2, PPP1R9B, RNF26, ZFTA, RP11-403I13.9, OR52V1P, CATSPERZ, CTXN2, LARP6, ADO, AC243587.1, HMGN2P5, PGA5, PPP1R2P1, C1QTNF9B, VPS11,
FOXK2, ZBTB32, LMO7DN, MRPL35P3, RP11-69H7.2, ANKRD18CP, PKD1L3, DNAAF19, AMMECR1L, TRGV1, ZNF550, CYP2G1P, ZBTB45P1, AC018804.6, UBE2Q2P16, RP11-885B4.2, SAPCD1, RP11-119D9.4, RPS3AP34, RP11-157L3.6, RP11-84A14.6, RP11-1280N14.3, AC018735.1, GLUD1P2, RP11-204M4.2,
RP11-474N8.9, RP11-50E11.2, ENPP7P1, AC090958.5, RP11-73B2.6, HNRNPA1P7, OR5AH1P, RP11-402G3.5, RPL23AP51, RBFA, RP11-81A22.5, PHF24, CPSF1P1, RP11-586K12.13, FAM86B2, KLRA1P, RP11-382B18.5, TRGV3, RP11-402G3.3, ANKRD62P1, LBX2, AC023908.1, MRPL46, IQCH, TEX12,
TRIM26BP, RP11-214K3.25, RP11-301M17.1, TPTE2P3, BMS1P12, EMC9, RP11-236F9.2, NPPA, CCDC196, ANTXRLP1, FAM238A, RP3-511B24.5, CHSY3, FAM86B1, HNRNPA1P62, AGAP13P, ZNF705A, CH17-13I23.3, OR2A1, OR52H2P, RPL23AP53, SLC25A1P5, RNF166, GPR162, RNASE3,
AC007272.3, RP11-58C22.1, SERHL2, RP11-605P22.1, RFPL1, RPS4XP16, RP11-274B21.12, RP13-210D15.4, RP11-346J10.2, AC027682.1, RP11-403P17.5, GLUD1P6, ZNF778, CCDC192, SLX4, RP3-461F17.3, KCNK4, OR3A3, TRGV2, EMG1, RP11-244K5.6, PARP4P3, PFN1P8, RP1-302G2.5, C14orf180
